Set: GOBP_NEGATIVE_REGULATION_OF_NEUROBLAST_PROLIFERATION
Species: Mus musculus
Database: MSigDB 2026.2.Mm, GO biological process
Description: negative regulation of neuroblast proliferation
Exact source: GO:0007406

Members (9):
- Bdnf (brain derived neurotrophic factor)
- Cd24a (CD24a antigen)
- Ctnna1 (catenin alpha 1)
- Kctd11 (potassium channel tetramerisation domain containing 11)
- Nf1 (neurofibromin 1)
- Ptn (pleiotrophin)
- Tgfb1 (transforming growth factor, beta 1)
- Trp53 (transformation related protein 53)
- Vax1 (ventral anterior homeobox 1)
